GO term: monoacylglycerol lipase activity
Species: Pseudomonas aeruginosa PAO1
Database: Gene Ontology annotations
Description: Catalysis of the reaction: a monoacylglycerol + H2O = a fatty acid + glycerol + H+.
Identifier: GO:0047372
Parent terms: is a lipase activity; is a carboxylic ester hydrolase activity
Aspect: molecular function
Evidence codes: IBA biological aspect of ancestor

Genes annotated directly (1):
- PA0368 (hypothetical protein): enables, IBA
